# M2 macrophage, Blood

Organism: Mus musculus
Source: CellMarker 2.0
Tissue: Blood
Condition: normal

Marker genes (6):
- Adgre1 (adhesion G protein-coupled receptor E1): reported as F4/80; experiment (PMID 30357309)
- Arg1 (arginase, liver): experiment (PMID 30439455, 33637648)
- Cd163 (CD163 antigen): experiment (PMID 31681320, 33637648)
- Dectin: experiment (PMID 31681320)
- Mrc1 (mannose receptor, C type 1): reported as CD206; experiment (PMID 30357309, 31681320, 33637648, 34733286); review (PMID 33775905)
- Tek (TEK receptor tyrosine kinase): reported as Tie-2; experiment (PMID 31681320)

Cell Ontology: CL:0000890
Papers: Pharmacological inhibition of the NLRP3 inflammasome reduces blood pressure, renal damage, and dysfunction in salt-sensitive hypertension. Cardiovascular research 2019 (PMID 30357309) | Targeting epigenetics and non-coding RNAs in atherosclerosis: from mechanisms to therapeutics. Pharmacology & therapeutics 2019 (PMID 30439455) | Compromised Bone Healing in Aged Rats Is Associated With Impaired M2 Macrophage Function. Frontiers in immunology 2019 (PMID 31681320) | Sema7A is crucial for resolution of severe inflammation. Proceedings of the National Academy of Sciences of the United States of America 2021 (PMID 33637648) | Macrophage phenotypes in tissue repair and the foreign body response: Implications for biomaterial-based regenerative medicine strategies. Acta biomaterialia 2021 (PMID 33775905) | β2-Adrenergic Receptor Enhances the Alternatively Activated Macrophages and Promotes Biliary Injuries Caused by Helminth Infection. Frontiers in immunology 2021 (PMID 34733286)
